# LRP11

Organism: Homo sapiens
Source: miEAA, NPInter mature

microRNAs (48):
- hsa-miR-3173-3p
- hsa-miR-320b
- hsa-miR-193b-3p
- hsa-miR-593-3p
- hsa-miR-518a-3p
- hsa-miR-576-3p
- hsa-miR-509-3p
- hsa-miR-548m
- hsa-miR-320d
- hsa-miR-34c-5p
- hsa-miR-518f-3p
- hsa-miR-449b-3p
- hsa-miR-449a
- hsa-miR-629-3p
- hsa-miR-4324
- hsa-miR-650
- hsa-miR-519c-3p
- hsa-miR-320a-3p
- hsa-miR-217-5p
- hsa-miR-135a-5p
- hsa-miR-3171
- hsa-miR-519b-3p
- hsa-miR-1206
- hsa-miR-518c-3p
- hsa-miR-425-5p
- hsa-miR-587
- hsa-miR-489-3p
- hsa-miR-598-3p
- hsa-miR-105-3p
- hsa-miR-1200
- hsa-miR-320c
- hsa-miR-4328
- hsa-miR-519a-3p
- hsa-miR-135b-3p
- hsa-miR-431-3p
- hsa-miR-519d-3p
- hsa-miR-93-3p
- hsa-miR-1827
- hsa-miR-568
- hsa-miR-186-3p
- hsa-miR-4274
- hsa-miR-495-3p
- hsa-miR-2276-3p
- hsa-miR-526b-3p
- hsa-miR-455-3p
- hsa-miR-150-3p
- hsa-miR-3170
- hsa-miR-34a-3p
